Compound: cyclophosphamide
Species: Homo sapiens
Database: DSigDB
Evidence: approved drug, ChEMBL activity

Targets (7):
- CYP1A2 (cytochrome P450 family 1 subfamily A member 2)
- CBX1 (chromobox 1): Potency 6.0 nM
- CYP3A4 (cytochrome P450 family 3 subfamily A member 4)
- CYP2C9 (cytochrome P450 family 2 subfamily C member 9)
- CYP2D6 (cytochrome P450 family 2 subfamily D member 6 (gene/pseudogene))
- EHMT2 (euchromatic histone lysine methyltransferase 2): Potency 17782.8 nM
- CYP2C19 (cytochrome P450 family 2 subfamily C member 19)
